ZNF319 (zinc finger protein 319)
Homo sapiens, ChEA3 tissue library, liver

Content: genes co-expressed with the factor in samples of this tissue

Co-expressed genes (300):
HPS6, PPP6R1, DGKQ, VPS18, FLII, TAF6, CTDP1, RAB35, WIZ, EVI5L, DCTN1, PIP5K1C, ZNF777, ZNF213, EHD1, LRP10, PKN1, AXIN1, NCDN, KLC2, ZNF865, ZNF628, AP5B1, GMEB2, AP3D1,
CCDC97, LIMK1, SBF1, RAPGEF1, SCAF1, RAVER1, YKT6, DGKZ, TFE3, MAP7D1, CACTIN, ZNF74, CCDC102A, TSSK6, DLG5, MED22, IP6K1, SHKBP1, MAFG, APC2, DGCR2, DUSP8P5, GATAD2A, PCNX3, KCTD5,
TRAF7, RPS6KA4, PLXNA1, AP5Z1, MAP1S, GNB2, RAI1, MED26, HNRNPUL1, RNF40, SH3GL1, ARHGEF18, PGAP6, PSKH1, SEC24C, BORCS8-MEF2B, CHPF2, CARM1, RIC8A, TBC1D10B, ZNF598, FAM168B, CD2BP2, CSNK1D, MAP2K2,
ABHD16B, INTS1, RNF216, DVL2, ZNF282, GNA12, BCL9L, TMEM185B, FSCN2, ABHD17A, CSNK1G2, MEGF8, MAP3K10, RBM15B, DMWD, GNB1, ZYX, STRN4, SLC52A2, TTYH3, GSK3A, PPP1R37, ZNF668, CYB561D1, CHMP1A,
KATNB1, ABCC10, CCAR2, DPP3, CIZ1, NACC1, SPSB2, ZBTB12, CAPN1, TMEM201, PITPNM1, EXOC7, DNM2, SEC61A1, TAOK2, GRK6, DAPK3, RP11-958N24.1, AP2A1, PRKD2, CIC, PIP4K2C, ZNF296, SND1, TMEM184B,
RPAP1, GMIP, RGP1, RNPEPL1, SDF4, XPO6, UPF1, PIK3R2, VAC14, CAPN15, UBN1, HNRNPUL2-BSCL2, PSMD2, BRPF3, DNAAF5, TOR4A, CABLES2, CEP170B, RNF44, RAB5C, ZNF142, PRMT2IP, ARHGDIA, UNKL, ZNF526,
DNAJC5, SEPTIN9, MIEF2, CAPN10, CTB-50L17.10, OPRL1, PNPLA6, SCAMP4, TMEM127, TSC22D4, ZBED4, ARF3, DVL1, BICRA, ANKRD52, MED25, CPSF4, PTPN23, GLIS2, KHSRP, TECPR1, CORO7, ATP13A2, AGRN, CDK5R1,
RAB11FIP5, ANKRD11, DHX38, PACS1, DCAF15, TRAF3, WDR1, PIAS4, ZNF579, GJD3, LRCH4, SNX8, ACTN4, NDOR1, ZNF335, GTF3C1, IPO13, MUS81, B3GALT6, ATP13A1, U2AF2, BAG6, LRFN1, EDC4, NOL6,
C19orf47, GPSM1, SMARCA4, PLEKHN1, RETREG2, HNRNPA0, ZBTB9, TRIM32, RP11-1212A22.1, MEX3D, INTS5, CH507-9B2.5, SH3BP5L, SPATA2, ZER1, LLGL1, RABEP2, PLBD2, ABCF2, GNA11, PTBP1, ATXN7L3, SLC9A1, ATF6B, NCLN,
SNAI3, BAK1, MYO9B, ADAM8, MICALL1, PHC1P1, IRAK1, SH2B2, GNAI2, MIER2, GRK2, TRIM28, FRMD8, PWWP2B, DDA1, SSR4P1, PYGB, LEMD2, HMGXB3, AGTRAP, SETD1A, LPAR2, CC2D1A, MARK2, TCAF1P1,
CLSTN1, ZNF574, SUPT5H, PLEC, ZNF48, MAEA, CLIP2, GTF2F1, SLC41A3, MEN1, PPAN-P2RY11, EIF3C, SAP130, PAK4, PPP1R3D, PIEZO1, DOHH, UNC45A, NELFB, VARS1, PHRF1, MAN2B1, CNN2, KIF1C, CTBP1,
SAMD4B, ATG9A, KCTD10, CHPF, ATXN1L, TRIM11, TSSK5P, SREBF2, CBX4, GCC1, KLHL21, MAP4, RGS19, ACTL10, WWP2, SMG5, PLOD3, EIF4H, ANKS6, TTC7A, FBRS, BCAR1, GPR107, AC084219.2, PACS2
